Organism: Rattus norvegicus
Source: Gene Ontology annotations
Aspect: molecular function
Evidence codes: EXP inferred from experiment; IEA electronic annotation; ISO sequence orthology

Genes annotated directly (1):
- Dao: enables, EXP PMID:21981077; IEA; ISO

GO term: glycine oxidase activity
Catalysis of the reactions: (1) glycine + H2O + O2 = glyoxylate + NH4+ + H2O2; (2) D-alanine + H2O + O2 = pyruvate + NH4+ + H2O2; (3) sarcosine + H2O + O2 = glyoxylate + methylamine + H2O2; (4) N-ethylglycine + H2O + O2 = glyoxylate + ethylamine + H2O2.
Identifier: GO:0043799
Synonyms: glycine:oxygen oxidoreductase (deaminating)
Parent terms: is a D-amino-acid oxidase activity
